Structure: excretory duct cell
Species: Caenorhabditis elegans
Database: WormBase anatomy annotations
Description: cell that forms the duct of the excretory system.
Identifier: WBbt:0004540
Parent terms: is a interfacial epithelial cell; part of excretory system
Child terms with annotated genes: excretory duct (328)

Genes expressed here (20):
- let-4 (Leucine-rich repeat-containing protein let-4): WBPaper00040698 | enriched, WBPaper00065841
- sta-2 (Signal transducer and activator of transcription b): WBPaper00038424
- str-143 (Serpentine receptor class r-10): WBPaper00053510
- nhr-25 (Nuclear hormone receptor family member nhr-25): WBPaper00004329 | enriched, WBPaper00065841
- K05B2.2 (RAB6-interacting golgin;Ras-associating domain-containing protein): WBPaper00044287
- lpr-1 (Lipocalin domain-containing protein;Lipocln_cytosolic_FA-bd_dom domain-containing protein): WBPaper00050556 | enriched, WBPaper00065841
- npr-1 (Neuropeptide receptor npr-1): WBPaper00005512
- egg-6 (Leucine-rich repeat-containing protein egg-6): WBPaper00040698
- nhr-85 (Nuclear hormone receptor family member nhr-85): WBPaper00006412
- ces-2 (Transcription factor ces-2): WBPaper00041324
- let-23 (Receptor tyrosine-protein kinase let-23;receptor protein-tyrosine kinase): WBPaper00060988
- daf-14 (Smad-related protein daf-14): WBPaper00003883
- B0303.11 (Solute carrier family 12 protein B0303.11): WBPaper00002318
- lin-48 (Transcription factor ovo-like homolog lin-48): WBPaper00004826; WBPaper00006393
- mua-3 (Transmembrane cell adhesion receptor mua-3): WBPaper00004799 | enriched, WBPaper00065841
- fmo-4 (Flavin-containing monooxygenase): WBPaper00049392
- paqr-3 (Progestin and AdipoQ Receptor family): WBPaper00039827 | enriched, WBPaper00065841
- atf-2 (Transcription factor atf-2): WBPaper00041324 | enriched, WBPaper00065841
- let-653 (Protein let-653): WBPaper00049934 | enriched, WBPaper00065841
- str-148 (Serpentine receptor class r-10;Seven TM Receptor): WBPaper00053510

Genes expressed here: enriched, WBPaper00065841 (193):
atf-8, oac-46, blmp-1, M03F4.6, acn-1, F58E6.13, cutl-24, cutl-17, T13C2.2, ltd-1, col-177, col-34, C49H3.16, igcm-1, F36H1.11, C06G1.1, sem-2, bus-24, F32D8.7, F33A8.7, lipl-6, F18E9.4, cpg-22, ceh-30, Y48G8AL.16,
F57G12.2, dex-1, dyf-4, ZK84.1, lips-3, daf-6, hhat-1, lips-9, cutl-29, col-14, nas-13, W06A11.1, Y53F4B.27, grl-18, lpr-5, grh-1, cuti-1, lgc-21, lpr-4, dpy-13, C06E7.4, agmo-1, T06D8.10, ptr-17, dpy-31,
fshr-1, col-174, C15F1.2, Y45F10D.14, ZK154.1, F46G11.2, abcx-1, col-109, pugs-4, jud-4, lpr-3, mab-7, M03E7.2, abu-12, ram-5, K12G11.6, cutl-4, acs-3, ceh-43, col-89, dbd-7, C35A11.2, Y46G5A.29, mltn-13, C11H1.5,
Y105E8A.13, phlp-2, che-14, T19A5.3, lin-26, C18D11.1, ptr-1, col-154, C07E3.10, C36B7.5, B0403.5, abch-1, col-33, col-186, F01D5.6, dbd-9, B0393.5, mlt-9, cutl-9, nsy-4, nas-7, C34C12.6, C26B9.3, spi-1, abu-13,
dhs-16, grd-12, F59F5.7, cutl-8, C05D9.4, Y54F10AM.6, elf-1, dbd-15, grd-16, dbd-14, C11H1.9, T17H7.7, col-61, col-111, K03H9.3, C01B10.11, dhs-5, dbd-8, spp-13, ptr-2, sqt-3, mam-8, hpo-36, cpg-23, C30G12.4,
Y38H6A.5, W02F12.8, W09G12.10, ptr-18, lpr-6, R08A2.5, col-68, mam-5, cdh-3, rig-4, ptr-10, lin-42, txdc-12.1, col-113, ptr-4, R102.11, F57F5.3, R03H10.2, suro-1, T16G1.2, wrt-6, ptr-16, ptr-15, bus-10, mboa-1,
cutl-28, C08G9.2, eat-20, F39D8.3, H10E21.4, lgc-27, C52G5.2, C16B8.2, lips-7, lon-8, cutl-20, col-69, Y18H1A.9, qua-1, cutl-21, K02G10.15, noah-2, F56B3.2, H03E18.1, col-105, bed-3, dbd-5, Y71G12B.25, F10D11.6, aagr-4,
F44E2.4, sru-27, col-173, Y32G9B.1, T19B10.2, R05G9R.1, R07E5.4, F33D4.6, Y48G8AL.12, col-97, F56D3.1, cpn-2, col-48, hil-7, R02E4.3, grl-12, pqn-35, mlt-8

Further genes annotated to more specific terms (258):
acs-20, adt-2, aff-1, aqp-2, arrd-23, B0228.1, bath-26, best-13, bigr-1, bli-5, bus-18, C01B10.9, C01C10.2, C01H6.8, C04A11.5, C04E12.5, C06C3.12, C06C3.9, C06E1.11, C06E1.7, C08F11.1, C10B5.3, C13A2.7, C15C6.1, C18C4.7,
C29E4.15, C34B2.11, C34B2.9, C56G2.4, ceh-37, cfh-1, cgt-1, chpf-2, cki-1, clc-5, clc-6, clc-7, clc-8, clec-1, cnc-9, col-118, col-141, col-149, col-153, col-42, col-75, col-98, cpt-6, ctdh-1, ctg-1,
cutl-18, cutl-3, cyp-23A1, cyp-33E2, D2023.3, D2092.8, dbd-6, degt-1, dep-1, dhs-2, dre-1, EGAP9.4, exc-1, exc-12, F01G10.9, F12E12.12, F20G2.3, F21G4.1, F25H8.21, F28H7.8, F29G9.7, F30A10.12, F32A5.4, F32B4.8, F36D3.5,
F38H4.3, F40H3.3, F44A2.3, F46C3.6, F46H5.3, F47H4.2, F49C12.6, F54D12.9, F55C9.14, F55F8.8, F56H11.2, F59B10.5, fasn-1, fbxb-101, fbxb-16, fbxb-56, fbxb-92, fbxb-93, fbxb-95, fbxb-96, fbxo-11.2, fcmt-1, fezf-1, fkb-7, gap-2,
gck-3, glct-6, gldi-7, glna-1, gmap-2, gpa-9, grd-2, grd-6, grl-19, grl-2, gtnt-48, hhat-2, hsp-43, idh-1, idpp-3, ifa-4, ilys-5, inx-12, inx-13, irld-13, irx-1, K01A6.6, K01A6.7, K02B12.6, K02G10.5,
K03A11.5, K07C11.7, K07D4.6, K08C9.6, K09B3.1, K09C8.8, lin-1, lin-12, lin-24, lips-10, lir-1, M110.8, M60.6, M88.3, mam-4, math-1, metl-13, mig-39, mltn-9, mnr-1, myrf-1, nas-3, nas-37, ncam-1, ncr-1,
ncx-1, ncx-2, nex-3, nhr-23, nhr-58, nlp-1, nspc-7, nssp-91, nta-1, oac-29, oac-40, oma-2, pdi-2, pho-13, pho-8, phy-4, pod-2, pph-1, prdx-2, ptc-3, ptrg-1, R04B3.1, R04B3.3, R05D3.9, R07A4.4,
R09A8.5, R10H1.1, rdy-2, rga-2, rhgf-2, rom-2, sago-1, scav-2, sid-2, skpo-3, slc-9B.1, smex-1, snt-1, spex-2, spia-1, spp-19, spp-24, spsb-1, srab-14, srb-15, srd-49, sri-17, sri-57, srsx-14, srt-18,
srv-1, sul-3, sydn-1, sym-1, sym-2, T01C8.2, T01D3.3, T04C12.11, T04G9.4, T06E4.5, T07F12.1, T08B1.4, T14B4.5, T19C3.2, T20B6.2, T23F6.5, T25B2.1, T25B9.12, T26H5.14, T28F4.3, tbb-2, ten-1, ttll-15, ttx-1, twf-2,
tyra-2, unc-130, unc-23, unc-6, vab-10, W03F9.11, W04H10.6, wrt-10, Y105E8B.9, Y113G7B.27, Y22D7AL.15, Y22D7AL.6, Y23H5B.3, Y38A10A.2, Y41G9A.10, Y41G9A.5, Y42G9A.2, Y42H9AR.2, Y47D9A.1, Y50E8A.1, Y55B1BL.1, Y57G11C.28, Y57G11C.31, Y58A7A.2, Y65A5A.1,
Y67D8C.9, Y75B8A.23, zfh-2, zipt-13, zipt-2.2, ZK563.2, ZK829.9, ztf-30
